PMC8355885-gutjnl-2020-320652supp004.xlsx-RALY KD mRNA-seq-Table 3 RALY Knockdown In HCT116 Cells mRNA-seq Log2 FC 1 AR
Homo sapiens, Enrichr library Rummagene transcription factors

Study: PMC8355885
Set type: gene sets mined from supplementary tables of open-access papers
Resource: https://rummagene.com/

Genes (1241):
AACS AAMP ABCC10 ABCF3 ACADVL ACBD6 ACD ACOT7 ACOT8 ACSF3 ACTR1B ACTR3B ADA ADAM15 ADCK2 ADGRF1 ADI1 ADK ADORA2B ADPRS ADRM1 ADSL AFG1L AGAP1 AGAP3
AIFM2 AIP AJUBA AK1 AKIP1 AKR1A1 AKR1B1 AKR1B10 AKR1B15 AKR7A2 AKR7A3 AKR7L AKT1 AKT1S1 AKT2 ALDOA ALG1 ALG1L2 ALKBH2 ALKBH6 ALYREF ANAPC11 ANAPC2 ANKLE1 ANXA2
ANXA2P2 AP1G2 AP1M2 AP1S1 AP2S1 AP5S1 APEX2 APH1A APMAP APOC1 APOE APRT ARAP1 ARF1 ARF5 ARFGAP1 ARFIP2 ARHGEF1 ARHGEF19 ARL16 ARL6IP4 ARMC6 ARMC7 ARMCX6 ARPC5L
ASPRV1 ASTN2 ATAD3A ATAD3B ATAD3C ATF5 ATG101 ATOX1 ATP13A1 ATP5IF1 ATP5MC1 ATP5MC2 ATP5MC3 ATP5ME ATP5MG ATP5MGL ATP5MJ ATP5MK ATP6V0B ATP6V0C ATP6V0D1 ATP6V1F AUP1 AURKAIP1 AVEN
B3GAT3 B4GALT2 B9D1 B9D2 BABAM1 BAD BAK1 BANF1 BAX BCAP31 BCAT2 BCS1L BDH1 BIK BLVRB BMP1 BOLA1 BOP1 BRF2 BRI3 BRK1 BRMS1 BRPF1 BSG BSPRY
BTBD6 BTD BTG2 BYSL CA11 CAMK1 CAMKK1 CAPG CAPN1 CARS2 CBLC CBY1 CCDC12 CCDC134 CCDC137 CCDC167 CCDC28B CCDC51 CCDC71 CCDC86 CCT7 CD151 CD320 CD63 CD81
CD99 CDC34 CDC42EP1 CDC42EP2 CDK10 CDK20 CDK4 CDK5 CDK9 CDKL3 CDKL4 CDKN1A CDKN2A CEBPA CENPB CENPM CENPW CFDP1 CHCHD6 CHID1 CHMP1A CHPF CIAO2B CIAPIN1 CIB1
CITED1 CKS1B CLCN2 CLDN7 CLIC1 CLN3 CLPP CLPTM1 CLPTM1L CLTB CMTM7 CNP CNPPD1 CNTROB COA3 COA4 COA8 COASY COG4 COMMD1 COMMD4 COMMD5 COPE COPRS COPS9
COQ9 CORO1B CORO6 COX14 COX4I1 COX5B COX6A1 COX6C COX7A2 COX7A2P2 COX8A CPA4 CPNE7 CPSF4 CRADD CRIP1 CRPPA CSK CSNK1D CSRNP1 CSRP1 CST3 CTDSP1 CTSD CTSL
CTSV CTU2 CUEDC2 CYB5A CYB5R3 CYBC1 CYC1 CYREN CYTH2 DAGLB DCAF15 DCPS DCTN3 DCTPP1 DCXR DDB2 DDIT4 DDRGK1 DDT DDTL DDX28 DDX39A DDX41 DDX49 DDX54
DEAF1 DEDD2 DEF8 DEXI DGCR2 DGCR6 DGCR6L DGKZ DHRS1 DHRS11 DHRS13 DHRS3 DHRS7B DHX37 DMAP1 DMKN DMTN DNAJB2 DNAJC17 DNAJC4 DNAJC5 DNPEP DNPH1 DNTTIP1 DOK1
DPCD DPH7 DPM2 DPP3 DRAP1 DRC10 DRG2 DTD1 DTNBP1 DTYMK DUS1L DUSP2 DUSP7 DUSP9 DYNLT1 E2F4 EBNA1BP2 EBP EBPL ECE2 ECH1 ECHS1 EDEM2 EDF1 EEF1A2
EEF1AKMT1 EEFSEC EFNA1 EFNA4 EHD1 EID2B EIF2B4 EIF3K EIF4EBP1 EIF6 EIPR1 ELOB ELOF1 ELP5 ELP6 EMC9 EMG1 EML2 ENDOG ENTR1 EOLA1 EOLA2 EPN1 ERCC1 ERCC2
ESRRA ETFB EXOSC1 EXOSC4 EXOSC5 EXOSC7 FAAH FADS3 FAH FAM174A FAM228B FAM229B FAM234A FAM50A FAM89B FARS2 FAU FBL FBXO2 FBXO27 FBXO44 FBXW4 FBXW5 FDXR FHL2
FHOD1 FIBP FIS1 FJX1 FKBP2 FKBP8 FLAD1 FLOT2 FPGS FRK FRMD8 FRMD8P1 FSD1 FTL FUNDC2 FXYD3 GABARAP GADD45B GAL GALE GALNT14 GALNT18 GALT GAMT GAPDH
GARIN5A GATB GATD3 GBA1 GBX2 GDF15 GEMIN7 GET3 GET4 GFUS GGACT GIT1 GJB5 GLOD4 GMPPB GMPR GNA11 GNB2 GPATCH4 GPKOW GPNMB GPR108 GPR87 GPS1 GPX1
GPX4 GRHPR GRIK2 GRK2 GRK6 GRWD1 GSK3A GSS GSTK1 GSTO1 GSTO2 GSTP1 GSTZ1 GTF2H2 GTF2H2C GTF2H2C_2 GTF2H4 GUK1 H1-2 H2AC12 H2AC4 H2AC7 H2AC8 H2BC11 H2BC13
H2BC18 H2BC26 H2BC5 H3C13 H3C14 H3C15 H3C2 H4C1 H4C11 H4C12 H4C13 H4C14 H4C15 H4C16 H4C2 H4C3 H4C4 H4C5 H4C6 H4C8 H4C9 HACL2 HAGH HAS3 HAUS7
HCFC1R1 HDDC3 HDHD5 HGH1 HILPDA HINFP HINT1 HINT2 HIRIP3 HMBS HMG20B HMGA1 HMOX2 HOMER3 HOXC9 HPCAL1 HPS1 HRAS HS1BP3 HSBP1L1 HSD17B1 HSD17B10 HSD17B8 HSD3B7 HSF2BP
HSPBP1 HYAL2 IAH1 ICA1 ID3 IDH3G IFI27 IFI27L1 IFI27L2 IFI35 IFITM2 IFITM3 IFRD2 IFT20 IFT27 IFT43 IGFBP2 IL11RA IL12A IMMP1L IMP3 IMPDH1 ING4 INO80C INTS15
INTS5 IPO7 IQCH IRAK1 IRF3 IRX4 ISOC2 ISYNA1 ITGA3 ITGAE ITGB4 ITM2C ITPA ITPK1 ITPKC JMJD4 JMJD8 JTB JUN KAT2A KATNB1 KCNJ14 KCNN4 KCNQ2 KCTD13
KEAP1 KLHDC4 KLHL22 KLK6 KLK8 KLRG1 KRT19 KRT8 KRTCAP2 KRTCAP3 KXD1 L3HYPDH L3MBTL2 LAGE3 LAMB2 LAMTOR2 LAMTOR4 LAMTOR5 LARGE2 LAS1L LEKR1 LGALS3BP LMAN2 LMAN2L LMF1
LPCAT4 LRRC14 LSM10 LSM2 LSR LY6E LY6G5B LYPLA2 LYSMD1 LZTR1 MAD2L1BP MAFF MAN2B1 MANBAL MAP2K2 MAPK11 MAPK12 MAPKAPK3 MATR3 MAZ MCAM MCM5 MCOLN1 MCRIP1 MCRS1
MCTP2 MEA1 MECR MED10 MED8 MEIS3 MEIS3P1 MEIS3P2 METTL26 MFAP2 MGAT4B MGST2 MGST3 MIEN1 MIIP MISP MKNK2 MMP14 MORN4 MOSPD3 MOV10 MPDU1 MPST MPV17L2 MRGBP
MRPL11 MRPL12 MRPL14 MRPL17 MRPL2 MRPL20 MRPL21 MRPL22 MRPL23 MRPL24 MRPL27 MRPL38 MRPL4 MRPL40 MRPL51 MRPL52 MRPL54 MRPL55 MRPL58 MRPL9 MRPS11 MRPS12 MRPS17 MRPS18A MRPS18C
MRPS2 MRPS21 MRPS23 MRPS26 MRPS34 MRPS7 MRTO4 MSRA MSRB1 MSRB2 MT1X MT2A MTFP1 MTLN MUTYH MVB12A MXD3 MYBBP1A MYBL2 MYDGF MYG1 MYL6 MYL6B MYL9 NAA38
NABP2 NADSYN1 NAGS NANS NAT14 NAT9 NAXE NCAPH2 NCKIPSD NCLN NDUFA11 NDUFA13 NDUFA2 NDUFA7 NDUFAF2 NDUFAF8 NDUFB1 NDUFB11 NDUFB2 NDUFB3 NDUFB8 NDUFB9 NDUFC1 NDUFS3 NDUFS5
NDUFS8 NDUFV1 NECAB3 NECAP2 NECTIN2 NECTIN4 NENF NFKBIE NGRN NHP2 NIBAN2 NLE1 NLRX1 NME4 NME5 NMRAL1 NOL3 NOP16 NOSIP NPM3 NPRL2 NPRL3 NR1H2 NR1H3 NRM
NRP1 NSMCE1 NSUN5 NSUN5P2 NT5C NTMT1 NTSR1 NUCB1 NUDT1 NUDT16L1 NUDT18 NUDT2 NUP85 NXN OASL OAZ1 OCIAD2 ORMDL3 OSCP1 OSGEP OSR2 OXLD1 OXSM P3H3 P4HTM
PACS2 PACSIN3 PAFAH1B3 PAQR4 PARK7 PCBP4 PCYT1A PCYT2 PDCD2L PDGFB PEF1 PELI3 PELP1 PEPD PES1 PFDN5 PGLS PHB1 PHF19 PHF5A PHIP PHKG2 PHLDA2 PHLDA3 PHPT1
PIEZO1 PIGBOS1 PIGL PIH1D1 PIMREG PKIB PKIG PKN1 PKN3 PKP3 PLA2G15 PLAAT3 PLAU PLAUR PLCD1 PLCD3 PLD3 PLEC PLEKHJ1 PLK3 PLOD3 PLPP2 PMM1 PMPCA PNKD
PNKP PNP PNPLA2 PNPLA6 POLD2 POLR1C POLR1G POLR1H POLR2G POLR2H POLR2I POLR2J POLR2J2 POLR2J3 POLR3K POLRMT POMGNT1 POMT1 PON3 POP5 POP7 PORCN PPCDC PPIE PPOX
PPP1R14B PPP1R1B PPP2R1A PPP2R5B PPP4C PPP6R2 PQBP1 PRADC1 PRAF2 PRDX2 PRDX5 PRELID1 PRKAR1B PRKCZ PRKD2 PRMT1 PRMT2 PRMT7 PRPF6 PRR14 PSAP PSEN2 PSENEN PSKH1 PSMB3
PSMB4 PSMB5 PSMB6 PSMB7 PSMC3 PSMD9 PSME2 PSMG3 PSMG4 PTDSS2 PTGES2 PTK2B PTMS PTOV1 PTS PUF60 PWP2 PXMP2 PYCR1 PYCR2 PYGB QPCTL QTGAL RAB17 RAB1B
RAB1C RAB25 RAB35 RAB36 RABAC1 RABEPK RABGGTA RALGDS RANGAP1 RANGRF RASSF1 RBCK1 RBKS RBM38 RBM42 RBP1 RBPMS2 RCC1L RDH13 REEP6 RER1 RFC2 RFNG RGS16 RGS3
RHOC RHOD RIC8A RILP RING1 RMDN2 RNASEH2A RNF113A RNF181 RNF25 RNF7 RNPEPL1 ROMO1 RPL13 RPL18 RPL18A RPL19 RPL23 RPL28 RPL31 RPL35A RPL36 RPL37 RPL7A RPL8
RPLP0 RPLP0P6 RPLP1 RPLP2 RPS12 RPS14 RPS15 RPS15A RPS16 RPS17 RPS18 RPS19 RPS2 RPS20 RPS21 RPS27 RPS27L RPS28 RPS3 RPS5 RPS6KB2 RPS9 RPSA RPSA2 RPUSD2
RRAS RRP12 RRP7A RRP7BP RRP8 RRP9 RTL8A RTL8B RTL8C RTN1 RUSF1 RUVBL2 RXRB S100A13 S100A16 S100A4 S100A6 SACK1F SAMD1 SAPCD2 SARS2 SART1 SAT2 SCYL1 SDC1
SDF2L1 SDF4 SDHAF1 SDHAF4 SDHC SEC14L1 SEC14L2 SELENOK SELENOW SENP7 SERINC2 SERPINB8 SERPINH1 SF3B5 SFN SFXN4 SGSM3 SGTA SH2D2A SH2D5 SH3BGRL3 SH3GL1 SH3GLB2 SHARPIN SHISA5
SHLD1 SIRAL1 SIRT7 SKIC2 SLC12A9 SLC1A2 SLC25A1 SLC25A10 SLC25A11 SLC25A20 SLC25A39 SLC2A8 SLC35B1 SLC37A1 SLC3A2 SLC4A2 SLC50A1 SLC52A1 SLC52A2 SLC5A10 SLC7A6OS SLC9B1 SLIRP SMDT1 SMPDL3B
SMUG1 SNAP25 SNCG SNF8 SNRNP25 SNRPC SNRPD2 SNTA1 SNX17 SOX12 SPATA20 SPG7 SPINT2 SPOUT1 SPR SPRYD3 SPRYD4 SQSTM1 SRC SRM SSNA1 SSR4 ST14 ST6GALNAC5 ST6GALNAC6
STK10 STK11 STK16 STK32C STK36 STOML2 STUB1 STXBP2 SULT1A1 SULT1A2 SULT1A3 SULT1A4 SUMF1 SURF1 SYBU SYNE4 SYNGR1 SYNGR2 TACO1 TADA3 TAF10 TAF11 TALDO1 TARBP2 TBC1D2
TBC1D7 TBCB TBCC TBL3 TCF25 TCTA TF TFAP4 TGFB1 THAP3 THEM6 THOC6 THOP1 TIMM10 TIMM13 TIMM17B TIMM23 TIMM23B TIMM44 TIMM50 TIMM8A TIMM8B TIMMDC1 TIMP1 TK1
TLCD3A TMA7 TMA7B TMC7 TMCO4 TMED1 TMED3 TMED9 TMEM101 TMEM102 TMEM106C TMEM11 TMEM115 TMEM125 TMEM140 TMEM141 TMEM147 TMEM14B TMEM14C TMEM14DP TMEM14EP TMEM186 TMEM203 TMEM205 TMEM208
TMEM219 TMEM222 TMEM231 TMEM250 TMEM42 TMEM9 TMEM91 TNFRSF10A TNFRSF10B TNFRSF10C TNFRSF10D TNIP2 TNNT1 TOE1 TOM1 TOMM22 TOMM40 TOMM40L TOMM7 TOP1MT TOR4A TPI1 TPM2 TPRA1 TRADD
TRAF4 TRAIP TRAP1 TRAPPC1 TRAPPC2L TRAPPC3 TRIM11 TRIM47 TRIM7 TRIP6 TRMT1 TRMT112 TROAP TRPM3 TRPT1 TRPV2 TRUB2 TSEN34 TSEN54 TSLIG3C TSPAN1 TSPAN14 TSPAN33 TST TTC5
TTR TTYH2 TUBA1C TUBB3 TUBB4B TUBGCP6 TUFM TUSC2 TWF2 TXN TXN2 TXNDC17 TXNRD2 TYSND1 U2AF2 UBA52 UBE2M UBE2S UBE3B UBL4A UBL5 UBXN1 UBXN6 UCHL1 UCK1
UCKL1 UFD1 UFSP1 UNC119 UNC45A UNC93B1 UNKL UPP1 UQCC2 UQCC3 UQCC4 UQCC6 UQCR10 UQCR11 UQCRC1 UQCRH UQCRHL UQCRQ URM1 UROD USE1 USF2 USP18 USP41P UXT
VAMP2 VAMP8 VARS1 VKORC1 VPS25 VPS28 WDR25 WDR4 WDR45 WDR46 WDR73 WDR74 WDR83OS WHR1 WRAP73 XYLB YDJC YIF1A YRDC ZDHHC16 ZFAND2A ZFAND2B ZFTRAF1 ZFYVE19 ZFYVE27
ZMYND19 ZNF248 ZNF358 ZNF394 ZNF511 ZNF574 ZNF580 ZNF593 ZNF668 ZNF692 ZNF768 ZNF784 ZNF787 ZNRD2 ZPR1 ZYX
